Organism: Homo sapiens
Source: Gene Ontology annotations
Aspect: molecular function
Evidence codes: EXP inferred from experiment; IDA direct assay; IEA electronic annotation

Genes annotated directly (5):
- CYP2U1 (cytochrome P450 family 2 subfamily U member 1): enables, EXP PMID:14660610; IDA PMID:24563460; IEA
- CYP4A11 (cytochrome P450 family 4 subfamily A member 11): enables, EXP PMID:10620324; EXP PMID:10660572; EXP PMID:15611369; IEA
- CYP4F11 (cytochrome P450 family 4 subfamily F member 11): enables, EXP PMID:15364545; EXP PMID:37373382; IEA
- CYP4F2 (cytochrome P450 family 4 subfamily F member 2): enables, IDA PMID:10660572; EXP PMID:17341693; EXP PMID:18577768; EXP PMID:24138531; 2 more
- CYP4F3 (cytochrome P450 family 4 subfamily F member 3): enables, EXP PMID:11461919; EXP PMID:15364545; EXP PMID:16820285; EXP PMID:18577768; 1 more

Shown not to apply (1):
- CYP4A22 (cytochrome P450 family 4 subfamily A member 22): enables, IDA PMID:10860550

GO term: arachidonate omega-hydroxylase activity
Catalysis of the reaction: (5Z,8Z,11Z,14Z)-eicosatetraenoate + O2 + reduced [NADPH--hemoprotein reductase] = 20-hydroxy-(5Z,8Z,11Z,14Z)-eicosatetraenoate + H+ + H2O + oxidized [NADPH--hemoprotein reductase]. (5Z,8Z,11Z,14Z)-icosatetraenoic acid is also known as arachidonic acid is also and 20-hydroxy-(5Z,8Z,11Z,14Z)-eicosatetraenoate as 20-HETE.
Identifier: GO:0052869
Synonyms: arachidonic acid omega-hydroxylase activity; arachidonic acid:oxygen 1-oxidoreductase activity
Parent terms: is a oxidoreductase activity, acting on paired donors, with incorporation or reduction of molecular oxygen, reduced flavin or flavoprotein as one donor, and incorporation of one atom of oxygen
